Gene set: junctions
Species: Homo sapiens
Database: Harmonizome dataset GeneRIF Biological Term Annotations
Set type: biological term
Association: gene-biological term associations from literature-supported statements describing functions of genes
Measurement: association by literature curation

Genes (310):
PTEN, PALS1, BACE2, GEN1, NBN, SNAI1, CDH3, NECTIN1, MARVELD3, PRKCA, COL6A5, ACTB, DEFB1, DTNA, ITPR2, PAK1, JUP, MYLK3, UPF3B, TGFB3, SLIT2, MARVELD2, COL22A1, LIN7C, TLR2,
PRKD3, VANGL1, PDGFRB, KCNJ8, PCSK1, HAMP, KRIT1, BSCL2, ACTG1, RAC1, BAIAP2, IGH, TJP2, LIG4, CDKN2B, SLX4, ZYX, PARK7, MUS81, RALB, HGF, PRKCD, ELANE, JAM3, CLDN3,
TFF3, CTNNA1, MIR199A2, MAGI1, YBX3, MSH6, SIRPG, GJB2, PRKCZ, KLK3, HRAS, RAP1GAP, PTBP1, KCNMB1, RNPS1, UBE2N, VCAM1, PAEP, CLDN1, ABCC9, ADD3, GSTA4, NLGN4Y, NME2, NPHP1,
ADAM15, TNF, ADD1, PRKACA, DLC1, FANCM, RAPGEF2, KLK2, CD151, RHOA, RALA, DSP, VEZT, PCDH10, DNMBP, MIR21, ACTR2, MAP2K6, PPFIA1, GNA12, CLDN14, PARD6A, GJA5, RAB13, VHL,
BRCA1, PLCG1, TNK2, EPHB3, PLS3, TRAF4, PVR, GJB1, SCRIB, FOXM1, PKD1, SYMPK, AGER, PGF, GJD2, CTNNB1, FAT2, UBE2V2, ABI2, MAGI3, P2RX4, CCL17, CACNA1D, GJC1, GJB6,
MAPK8, EPB41L5, CLMP, SLC4A1, FZD9, GJB3, OCLN, EPB41, CLDN4, UBN1, WNT16, CDKN2A, FXYD3, FBN1, AQP2, STIM1, PLEKHA7, TP63, CXCL8, KIF2A, RAPGEF6, APTX, BACE1, SRC, CDK5RAP2,
DSG2, EGFR, TP53, CD24, CYP1A1, CCL22, PALLD, CHM, PICK1, RAPGEF3, ICAM1, RAD51, JAG1, ORAI1, PECAM1, EXO1, EDAR, CGN, RAB14, UPF3A, CELSR1, MARCKS, NRG1, CFTR, CLDN12,
XPA, MPP7, LMNB1, CD226, ATP1B1, SORBS2, AQP4, WNT2, XRCC4, SPTAN1, PKP4, P2RX6, CLCN2, CD47, ARHGEF18, POPDC1, TERF2, HBB, PANX1, CTNND1, ALCAM, PIP5K1C, FEN1, ARHGAP29, HNF4A,
GJA1, GJA4, DMD, CXADR, DMPK, PRKCE, PTPN12, MAP2K3, SNCA, FUS, LYN, MIR25, ROCK1, MRE11, CCL2, PKN2, AMOTL1, PTGER4, BLM, CLDN5, ADAR, CGNL1, AKT2, CDKN1B, CLDN2,
MAPK9, KEAP1, CASR, YAP1, ROCK2, BAAT, EME1, MAP2K4, MYL2, VCL, PAK2, KDR, ANOS1, ADCY6, RMI1, TRPC1, DCTN1, FXYD1, BRCA2, MIR199A1, STAMBP, MAPK14, DAG1, VASP, UTRN,
TJP1, PPP6C, KTN1, SPTBN1, IQGAP1, CLDN7, WRN, PIK3CG, ERBIN, MSH2, OCRL, PTPN11, NECTIN3, WDR36, PARP1, LIN7A, AR, CTNNBIP1, HPSE, AMOT, CDH5, LGALS3, NOS1AP, CDH2, PITPNM1,
MAPK8IP3, HIF1A, FANCD2, CDH1, USP14, EGF, RHOB, F11, ESR1, EPHA2, PTPRM, DENND6A, F11R, ABCA4, PITX2, EPB42, DIAPH1, PKP2, PPP2CA, P2RX7, SLX1A, ABI1, NAPA, RDX, PATJ,
SYNM, RNF8, PRKD1, CDK5, TIAM1, WASL, PARD3B, MSH3, CAPN1, PRKCB
